# mesotheliomas

Organism: Homo sapiens
Source: Harmonizome dataset GeneRIF Biological Term Annotations
Set type: biological term
Association: gene-biological term associations from literature-supported statements describing functions of genes
Measurement: association by literature curation

A usually malignant and aggressive neoplasm of the mesothelium which is often associated with exposure to asbestos.. A tumor derived from mesothelial tissue (peritoneum, pleura, pericardium). It appears as broad sheets of cells, with some regions containing spindle-shaped, sarcoma-like cells and other regions showing adenomatous patterns. Pleural mesotheliomas have been linked to exposure to asbestos. (Dorland, 27th ed) (Experimental Factor Ontology, EFO_0000588)

Genes (30):
- AXL (AXL receptor tyrosine kinase)
- BIRC5 (baculoviral IAP repeat containing 5)
- BMP6 (bone morphogenetic protein 6)
- BRAF (B-Raf proto-oncogene, serine/threonine kinase)
- CA9 (carbonic anhydrase 9)
- CALB2 (calbindin 2)
- CALD1 (caldesmon 1)
- CDKN1A (cyclin dependent kinase inhibitor 1A)
- CDKN1C (cyclin dependent kinase inhibitor 1C)
- CDKN2A (cyclin dependent kinase inhibitor 2A)
- CLDN4 (claudin 4)
- DES (desmin)
- GATA3 (GATA binding protein 3)
- GDF10 (growth differentiation factor 10)
- IGF2BP3 (insulin like growth factor 2 mRNA binding protein 3)
- KRT5 (keratin 5)
- KRT6A (keratin 6A)
- KRT6B (keratin 6B)
- MAPK1 (mitogen-activated protein kinase 1)
- MLANA (melan-A)
- MSLN (mesothelin)
- MTAP (methylthioadenosine phosphorylase)
- MUC1 (mucin 1, cell surface associated)
- NAPSA (napsin A aspartic peptidase)
- NES (nestin)
- NF2 (NF2, moesin-ezrin-radixin like (MERLIN) tumor suppressor)
- PAX2 (paired box 2)
- PAX8 (paired box 8)
- SLC2A1 (solute carrier family 2 member 1)
- XIAP (X-linked inhibitor of apoptosis)
